Organism: Homo sapiens
Source: Harmonizome dataset GO Biological Process Annotations
Set type: biological process
Association: gene-biological process associations from curated gene annotations
Measurement: association by literature curation

Genes (33):
- XIRP1 (xin actin binding repeat containing 1)
- ATG7 (autophagy related 7)
- CAV3 (caveolin 3)
- MYH11 (myosin heavy chain 11)
- LRRC10 (leucine rich repeat containing 10)
- HDAC2 (histone deacetylase 2)
- LMNA (lamin A/C)
- NKX2-5 (NK2 homeobox 5)
- NOTCH1 (notch receptor 1)
- HEY2 (hes related family bHLH transcription factor with YRPW motif 2)
- TBX3 (T-box transcription factor 3)
- FHL2 (four and a half LIM domains 2)
- MYH6 (myosin heavy chain 6)
- CCNB1 (cyclin B1)
- ATG5 (autophagy related 5)
- NKX2-6 (NK2 homeobox 6)
- TCAP (titin-cap)
- CXADR (CXADR cell adhesion molecule)
- JAG1 (jagged canonical Notch ligand 1)
- SGCB (sarcoglycan beta)
- PITX2 (paired like homeodomain 2)
- DICER1 (dicer 1, ribonuclease III)
- SLC8A1 (solute carrier family 8 member A1)
- CDK1 (cyclin dependent kinase 1)
- VEGFA (vascular endothelial growth factor A)
- SPEG (striated muscle enriched protein kinase)
- BMP10 (bone morphogenetic protein 10)
- TTN (titin)
- MAML1 (mastermind like transcriptional coactivator 1)
- POPDC2 (popeye domain cAMP effector 2)
- NEXN (nexilin F-actin binding protein)
- POPDC1 (popeye domain cAMP effector 1)
- MYH10 (myosin heavy chain 10)

Gene list: cardiac cell development
The process whose specific outcome is the progression of a cardiac cell over time, from its formation to the mature state. A cardiac cell is a cell that will form part of the cardiac organ of an individual. (Gene Ontology, GO_0055006)
Link: http://amigo.geneontology.org/amigo/term/GO:0055006
